Organism: Homo sapiens
Source: Gene Ontology annotations
Aspect: biological process
Evidence codes: IEA electronic annotation; ISS sequence or structural similarity

Genes annotated directly (1):
- RIPK3 (receptor interacting serine/threonine kinase 3): involved in, ISS; IEA

Further genes annotated to more specific terms (1):
FADD

GO term: regulation of CD8-positive, alpha-beta cytotoxic T cell extravasation
Any process that modulates the frequency, rate or extent of CD8-positive, alpha-beta cytotoxic T cell extravasation.
Identifier: GO:2000452
Parent terms: is a regulation of CD8-positive, alpha-beta T cell extravasation
Regulates: regulates CD8-positive, alpha-beta cytotoxic T cell extravasation
Child terms with annotated genes: positive regulation of CD8-positive, alpha-beta cytotoxic T cell extravasation (1)
